Organism: Homo sapiens
Source: miEAA, miRPathDB Reactome mature

microRNAs (8):
- hsa-miR-1246
- hsa-miR-1268a
- hsa-miR-17-3p
- hsa-miR-181b-5p
- hsa-miR-331-3p
- hsa-miR-515-3p
- hsa-miR-579-3p
- hsa-miR-664b-3p

microRNA set: CaM pathway
